Organism: Homo sapiens
Source: Enrichr library GO Biological Process 2026
Set type: genes annotated to a Gene Ontology biological process
Resource: http://www.geneontology.org/

Genes (26):
- AKR1C3 (aldo-keto reductase family 1 member C3)
- ALOX5 (arachidonate 5-lipoxygenase)
- ALOX5AP (arachidonate 5-lipoxygenase activating protein)
- CASP1 (caspase 1)
- CBR1 (carbonyl reductase 1)
- CYP2C8 (cytochrome P450 family 2 subfamily C member 8)
- CYP2C9 (cytochrome P450 family 2 subfamily C member 9)
- CYP4A11 (cytochrome P450 family 4 subfamily A member 11)
- CYP4A22 (cytochrome P450 family 4 subfamily A member 22)
- FADS1 (fatty acid desaturase 1)
- LTA4H (leukotriene A4 hydrolase)
- LTC4S (leukotriene C4 synthase)
- MGST2 (microsomal glutathione S-transferase 2)
- MGST3 (microsomal glutathione S-transferase 3)
- NAIP (NLR family apoptosis inhibitory protein)
- NLRC4 (NLR family CARD domain containing 4)
- PLA2G1B (phospholipase A2 group IB)
- PLA2G4A (phospholipase A2 group IVA)
- PLA2G5 (phospholipase A2 group V)
- PRG3 (proteoglycan 3, pro eosinophil major basic protein 2)
- PTGDS (prostaglandin D2 synthase)
- PTGES2 (prostaglandin E synthase 2)
- PTGES3 (prostaglandin E synthase 3)
- PTGIS (prostaglandin I2 synthase)
- PYCARD (PYD and CARD domain containing)
- TBXAS1 (thromboxane A synthase 1)

Gene set: Icosanoid Biosynthetic Process (GO:0046456)
